Relations of Homo sapiens ISM1 in curated interaction databases, through Pathway Commons

ISM1 interacts with DDX39A (BioGRID) [PMID 32393512].